Organism: Candida dubliniensis CD36
Source: Gene Ontology annotations
Aspect: biological process
Evidence codes: IEA electronic annotation

Genes annotated directly (1):
- MTM1 (Mtm1p): acts upstream of or within, IEA

GO term: mitochondrial transmembrane transport
The process in which a solute is transported from one side of a membrane to the other into, out of or within a mitochondrion.
Identifier: GO:1990542
Parent terms: is a mitochondrial transport; is a transmembrane transport
